# Polyarteritis Nodosa

Organism: Homo sapiens
Source: Enrichr library DisGeNET
Set type: genes associated with a disease
Resource: https://www.disgenet.org

Genes (32):
- CIP2A (cellular inhibitor of PP2A)
- WG (Wegener granulomatosis)
- FBXW7 (F-box and WD repeat domain containing 7)
- ADA (adenosine deaminase)
- VDR (vitamin D receptor)
- CLDN18 (claudin 18)
- AXL (AXL receptor tyrosine kinase)
- PRMT2 (protein arginine methyltransferase 2)
- FAP (fibroblast activation protein alpha)
- PLXND1 (plexin D1)
- MIR30A (microRNA 30a)
- TERT (telomerase reverse transcriptase)
- ADA2 (adenosine deaminase 2)
- TRE-TTC3-1 (tRNA-Glu (anticodon TTC) 3-1)
- COL11A2 (collagen type XI alpha 2 chain)
- NOTCH1 (notch receptor 1)
- VEGFA (vascular endothelial growth factor A)
- WWOX (WW domain containing oxidoreductase)
- CX3CL1 (C-X3-C motif chemokine ligand 1)
- TREH (trehalase)
- TP53 (tumor protein p53)
- U2AF1 (U2 small nuclear RNA auxiliary factor 1)
- INPP4B (inositol polyphosphate-4-phosphatase type II B)
- MEFV (MEFV innate immunity regulator, pyrin)
- CASC15 (cancer susceptibility 15)
- KDM5B (lysine demethylase 5B)
- WASF1 (WASP family member 1)
- KRAS (KRas proto-oncogene, GTPase)
- MYC (MYC proto-oncogene, bHLH transcription factor)
- EPCAM (epithelial cell adhesion molecule)
- CRKL (CRK like proto-oncogene, adaptor protein)
- CYTOR (cytoskeleton regulator RNA)
